# PMC7680901-Table 2.Xlsx-Both up-TIPIN

Organism: Homo sapiens
Source: Enrichr library Rummagene signatures
Set type: gene sets mined from supplementary tables of open-access papers
Resource: https://rummagene.com/

Labelled up (446):
ABHD5, ACACA, ACO1, ACSF2, ACSF3, ADGRG3, AHCY, AKR7A2, AKR7A3, AKR7L, ALDH5A1, ALG3, AMPD2, ANKRD13B, ANTXR1, APEX1, ARHGAP11A, ARPP19, ASPM, ATAD5, ATG10, AURKA, AURKB, BCAT1, BCCIP,
BCKDK, BID, BIRC5, BLM, BLMH, BLTP3A, BMI1, BMP1, BRCA2, BRI3BP, BTBD2, BUB1, BUB1B, BZW2, C5, CACUL1, CARM1, CCDC14, CCDC34, CCDC57, CCNB1, CDC20, CDC25A, CDC25C, CDC45,
CDC7, CDCA2, CDCA3, CDCA5, CDCA7L, CDCA8, CDK1, CDK4, CDKN3, CENPH, CENPI, CENPN, CENPP, CENPU, CENPV, CENPW, CEP55, CFAP119, CHAF1B, CHCHD3, CHEK1, CHST2, CHTF18, CHURC1-FNTB, CKAP2,
CKAP2L, CKS1B, CKS2, CLSPN, CNIH1, CNIH2, COMMD3-BMI1, COPS3, CORO1C, COX5A, CREB3L4, CS, CSTPP1, CTPS1, DBN1, DDIAS, DDX39A, DHFR, DHFR2, DHRS11, DRC8, DROSHA, DSCC1, DSN1, DTL,
DTWD1, DYNC2I2, DYNC2LI1, DYRK3, E2F3, EFTUD2, EIF2AK4, EIF4A3, EME1, EMID1, ENOX1, EPB41L2, ERCC6L, ERH, ERI2, ESCO2, ESD, ESPL1, EXO1, EXTL2, FAIM, FAM229B, FANCA, FANCB, FANCD2,
FANCI, FANCL, FASN, FBXL2, FEN1, FIGNL1, FKBP7, FN1, FNTB, FPGS, FSTL1, G6PC3, GAS2L3, GEN1, GINS1, GINS3, GLA, GMNN, GMPS, GNB4, GOT2, GRAMD4, GSR, GSTCD, GSTP1,
GTF3C5, GTF3C6, GTSE1, H1-0, HACD1, HADH, HAUS1, HAUS5, HAUS6, HBEGF, HDGF, HELLS, HEMGN, HILPDA, HMGB3, HMGCS1, HMGN5, HMGXB4, HMMR, HPRT1, HPS4, HROB, IFT81, IGFBP7, IL1A,
IL9R, INA, INCENP, IPO5, JUP, KIF11, KIF15, KIF18A, KIF18B, KIF20A, KIF23, KIF24, KIF2C, KIF4A, KIF4B, KIF7, KMO, KNSTRN, KNTC1, KPNA2, KPTN, LGALSL, LIF, LMNB2, LRFN4,
LRRC38, LRRC59, LSM2, MAD2L1, MASTL, MATCAP1, MATCAP2, MBOAT2, MCM10, MCM4, MCM6, MCM7, MCM8, MCUR1, MELK, METTL22, MFGE8, MFSD2A, MIS18BP1, MORN2, MPDU1, MPZL1, MRPL15, MRPL16, MRPL19,
MRPL37, MRPL45, MRPL48, MS4A4A, MS4A4E, MSR1, MTBP, MTCH2, MTFR2, MTHFD1L, MYL6B, MYO19, NASP, NBEA, NCAPG, NCAPG2, NCAPH, NDC1, NDST1, NDUFAF6, NDUFB6, NDUFB8, NEK10, NEK2, NEK4,
NEXN, NLN, NME4, NT5C2, NT5DC2, NUCB2, NUF2, NUP155, NUP93, NUSAP1, OCRL, OIP5, OPN3, ORC1, ORC6, OSTC, PABIR2, PALM2AKAP2, PAPSS2, PAQR3, PARP2, PARPBP, PCGF1, PCGF6, PDE10A,
PDLIM1, PDLIM7, PDSS1, PFAS, PFDN6, PGM2, PHF7, PHGDH, PIDD1, PIGQ, PLAUR, PLK4, PLXNB2, PM20D2, PNPO, POC1A, POLD2, POLE, POLQ, POLR2D, POLR2K, POMP, PPP1R14B, PRIM2, PRMT5,
PRPF19, PRR11, PSMA3, PSMA6, PSMB2, PSMD1, PSMD14, PSMF1, PSMG2, PTBP1, PTPN14, PTPRS, PUS10, QTGAL, RACGAP1, RAD18, RAD51, RAD51AP1, RAD54L, RAD54L2, RBBP7, RBBP8, RCAN1, RCC1, RFC2,
RFWD3, RNASEH2A, RNASEH2B, RRM1, RRP12, RUMY1, RUMY2, RUMY3, RUMY4, RWDD4, SAAL1, SACK1D, SANBR, SCD, SCLT1, SEC61A2, SEMA7A, SFXN2, SH3PXD2B, SH3RF1, SHCBP1, SHISA2, SHMT1, SIAH1, SKA3,
SLC1A4, SLC1A5, SLC25A15, SLC29A1, SLC31A1, SLC35D4, SLC43A3, SLC7A5, SLIRP, SMC2, SMCO4, SMPD3, SMPD4, SNRNP25, SNRPB2, SNX5, SPAG16, SPAG5, SPATA7, SQLE, SREBF2, SSRP1, ST18, STAC, STIL,
STK3, STRADA, STRIP2, SUMO3, SV2A, SVBP, SYCE2, TAF4B, TANC1, TBC1D19, TBXAS1, TCERG1, TCP1, TFRC, THOC1, THOC5, TICRR, TIMELESS, TIMM17A, TIMM50, TKT, TLN2, TM7SF3, TMEM237, TMEM39B,
TMEM44, TMEM97, TMEM98, TMIGD3, TOP1MT, TOP2A, TOPBP1, TOX2, TPX2, TRAIP, TRIP13, TROAP, TSC22D1, TTC28, TTC7B, TTF2, TTK, TUBG1, TXNL1, TXNRD1, UBE2C, UBR7, UNG, USP14, VANGL2,
VARS1, VDAC1, VEGFA, WDHD1, WDPCP, WDR31, WEE1, WWOX, XRCC2, XXYLT1, XYLB, ZBED3, ZC3H7B, ZCRB1, ZDHHC4, ZFAND5, ZFP1, ZNF704, ZNF706, ZWILCH, ZWINT

Study: PMC7680901
